glutamate-cysteine ligase activity
Caenorhabditis elegans, Gene Ontology annotations

Catalysis of the reaction: L-cysteine + L-glutamate + ATP = L-gamma-glutamyl-L-cysteine + ADP + 2 H+ + phosphate.

Identifier: GO:0004357
Parent terms: is a acid-amino acid ligase activity
Aspect: molecular function
Evidence codes: IBA biological aspect of ancestor; IEA electronic annotation

Genes annotated directly (1):
- gcs-1 (Glutamate--cysteine ligase): enables, IEA; IBA
